Organism: Canis lupus familiaris
Source: Gene Ontology annotations
Aspect: biological process
Evidence codes: IEA electronic annotation

Genes annotated directly (1):
- LSS (lanosterol synthase): involved in, IEA

GO term: triterpenoid biosynthetic process
The chemical reactions and pathways resulting in the formation of triterpenoid compounds, terpenoids with six isoprene units.
Identifier: GO:0016104
Synonyms: triterpenoid anabolism; triterpenoid biosynthesis; triterpenoid formation; triterpenoid synthesis
Parent terms: is a triterpenoid metabolic process; is a terpenoid biosynthetic process
